transmembrane transport (GO:0055085)
Caenorhabditis elegans, WormEnrichr library GO Biological Process GeneRIF Predicted zscore

Set type: genes predicted for the term from their co-expression with genes already linked to it

Genes (200):
cest-19, tax-6, marc-5, egl-15, F32B5.7, soc-2, syg-1, F10E7.9, unc-1, kin-2, B0198.3, unc-43, olrn-1, T13H5.1, twk-2, ptp-1, unc-64, lin-14, fmil-1, dmsr-1, DH11.5, frm-3, pde-1, unc-103, kin-1,
exc-5, rbf-1, egl-30, gbb-2, nep-26, mfsd-6, zag-1, tyra-3, C34F6.10, H11E01.3, nssp-70, dep-1, ida-1, egl-2, H10E21.5, che-12, cka-2, klp-4, sue-1, gbb-1, unc-41, unc-9, cdka-1, lim-9, jac-1,
rab-3, pde-4, dlk-1, slo-1, W03G11.4, unc-10, hif-1, jip-1, kcc-2, twk-17, Y43F8C.3, gfrl-1, qui-1, lad-2, jnk-1, tom-1, snt-4, Y64G10A.7, che-3, unc-49, klc-2, sem-4, Y9C2UA.1, VM106R.1, unc-36,
egl-19, gpcp-1, unc-2, zfh-2, kcnl-2, C14A4.12, unc-16, ZK287.1, dop-5, hlh-30, egl-44, T28D6.4, lev-10, ccb-1, nhr-1, exc-7, ckk-1, ckr-2, cal-4, saeg-1, gpa-7, sipa-1, dop-1, cha-1, ptl-1,
unc-18, F54E4.3, tmem-184, spv-1, trk-1, lec-3, dyn-1, mpz-1, F42C5.9, atgp-1, rig-3, sad-1, acy-1, bug-1, unc-7, lgc-39, hda-4, unc-73, F21D12.3, C29H12.6, madd-2, T28D6.5, syd-1, slo-2, nrx-1,
cdk-14, rhgf-1, kin-29, tpa-1, dgk-5, seb-3, trp-2, C26D10.6, egl-8, rgs-6, madd-4, nrsn-1, F19C6.3, unc-80, Y54G2A.26, nhr-40, T12A7.2, aex-3, glb-25, unc-13, kcnl-1, F28E10.1, mig-39, K09F5.6, unc-14,
clh-2, jph-1, unc-79, K05F1.6, unc-44, camt-1, pdfr-1, inx-1, arrd-17, exp-2, rpy-1, cab-1, ncx-4, dnbp-1, cpna-5, arcp-1, lin-59, plc-1, acy-3, unc-58, nep-11, daf-5, egl-10, dyc-1, sma-9,
C02B10.3, prhg-1, ZC581.9, cmk-1, ZK265.7, gid-2, gar-2, ctbp-1, ilcr-1, unc-53, lin-2, cfi-1, nep-21, pitp-1, clip-1, unc-104, bam-2, H01G02.3, Y73F8A.5, plx-2, abts-3, nlp-8, dgk-1, dmsr-8, ptp-3
